Organism: Homo sapiens
Source: Harmonizome dataset GO Biological Process Annotations 2025
Set type: biological process
Association: gene-biological process associations from curated gene annotations
Measurement: association by literature curation

Genes (8):
- MBD4 (methyl-CpG binding domain 4, DNA glycosylase)
- NEIL1 (nei like DNA glycosylase 1)
- NEIL2 (nei like DNA glycosylase 2)
- NTHL1 (nth like DNA glycosylase 1)
- OGG1 (8-oxoguanine DNA glycosylase)
- SMUG1 (single-strand-selective monofunctional uracil-DNA glycosylase 1)
- TDG (thymine DNA glycosylase)
- UNG (uracil DNA glycosylase)

Gene set: depyrimidination
The disruption of the bond between the sugar in the backbone and the C or T base, causing the base to be removed and leaving a depyrimidinated sugar. (Gene Ontology, GO_0045008)
Link: http://amigo.geneontology.org/amigo/term/GO:0045008
